pyridoxal phosphate binding
Drosophila melanogaster, Gene Ontology annotations

Binding to pyridoxal 5' phosphate, 3-hydroxy-5-(hydroxymethyl)-2-methyl4-pyridine carboxaldehyde 5' phosphate, the biologically active form of vitamin B6.

Identifier: GO:0030170
Parent terms: is a anion binding; is a vitamin B6 binding
Aspect: molecular function
Evidence codes: IBA biological aspect of ancestor; IDA direct assay; IEA electronic annotation; ISS sequence or structural similarity

Genes annotated directly (6):
- CG11899 (uncharacterized protein): enables, IBA
- CG1983 (uncharacterized protein): enables, IEA; ISS; IBA
- Cth (Cystathionine gamma-lyase): enables, IEA; IBA
- Gabat (gamma-aminobutyric acid transaminase): enables, IEA; IBA
- Glyp (Glycogen phosphorylase): enables, IDA PMID:3093145; IEA
- Shmt (Serine hydroxymethyl transferase): enables, IEA; IBA

Genes annotated directly: enables, IEA (27):
- Nfs1 (Nfs1 cysteine desulfurase)
- Got1 (Glutamate oxaloacetate transaminase 1)
- Alas (Aminolevulinate synthase)
- amd (alpha methyl dopa-resistant)
- Tdc1 (Tyrosine decarboxylase 1)
- Kyat (Kynurenine aminotransferase)
- b (black)
- Sply (Sphingosine-1-phosphate lyase)
- Ddc (Dopa decarboxylase)
- Tat (Tyrosine aminotransferase)
- Spt-I (Serine palmitoyltransferase subunit I)
- CG11241 (uncharacterized protein)
- Hdc (Histidine decarboxylase)
- Tdc2 (Tyrosine decarboxylase 2)
- Gcat (Glycine C-acetyltransferase)
- Oat (Ornithine aminotransferase precursor)
- Got2 (Glutamate oxaloacetate transaminase 2)
- CG5618 (uncharacterized protein)
- CG1640 (uncharacterized protein)
- CG1486 (uncharacterized protein)
- CG8745 (uncharacterized protein)
- mal (maroon-like)
- Gad1 (Glutamic acid decarboxylase 1)
- Cbs (Cystathionine beta-synthase)
- Marc (Mitochondrial amidoxime reducing component)
- CG6321 (uncharacterized protein)
- lace (lace)
